Disease: mononeuropathy
Species: Rattus norvegicus
Database: Alliance of Genome Resources disease annotations
Description: A neuropathy that is characterized by damage to a single nerve, which results in loss of movement, sensation, or other function of that nerve.
Identifier: DOID:1188
Synonyms: mononeuropathies; mononeuropathy multiplex syndrome; mononeuropathy multiplex syndromes
Parent terms: is a peripheral nervous system disease; is a neuropathy
Child terms with annotated genes: mononeuritis (146)
Evidence codes: IEA electronic annotation; IEP expression pattern

Associated genes (2):
- Gal (galanin and GMAP prepropeptide): marker, IEP PMID:17383023
- Sh3tc2 (SH3 domain and tetratricopeptide repeats 2): implicated via orthology, IEA based on SH3TC2 (Hsa)

Further genes annotated to more specific terms (146):
Abcc8, Abcc9, Agt, Akap12, Amigo3, Apoa1, Apoe, Bag1, Bdkrb1, Bdkrb2, Bdnf, Bloc1s2, C3, Ca3, Cacna1d, Cacna1h, Cacna1i, Capn1, Capn2, Casp12, Casp3, Casp7, Casp8, Cat, Cav1,
Ccl2, Ccl5, Cdkn1b, Cers2, Cnr2, Comp, Crcp, Creb1, Crh, Crlf2, Cx3cr1, Cyp11a1, Cyp17a1, Dbn1, Egfr, Elavl4, Erbb2, Erbb3, Erbb4, Fas, Fgfr1, Fto, Fubp1, Gc, Gch1,
Gdnf, Gfra1, Gfra3, Gpx3, Grin1, Grin2b, Gsk3b, Hgf, Hmgb1, Hmox1, Hrh3, Hsd3b1, Icam1, Il10, Il1b, Il1rn, Il6, Il6r, Jak1, Jam3, Jun, Kars1, Kcnc4, Kcnj11, Kcnj8,
Lamp2, Lrp1, Mag, Map2, Mc4r, Mir182, Mir21, Mir221, Mir222, Mir381, Mir96, Mmp9, Mpz, Mt1a, Mt2, Mt3, Mtor, Myh4, Nefh, Nefl, Nefm, Nf1, Nfkbia, Ngfr, Nlgn2,
Nlgn3, Nmnat1, Nos1ap, Npy, Nrg1, Nts, Oprl1, Oprm1, Pcna, Pcsk5, Pdgfra, Pdgfrb, Plat, Plau, Pmp22, Ppargc1a, Ptafr, Ptn, Qars1, Ran, Ranbp1, Rangap1, Rchy1, Reg3b, Rgma,
Rgs3, Rgs4, Rpsa, Scn10a, Serpine1, Serpinf1, Sigmar1, Slc17a7, Slc17a8, Snw1, Sod1, Sox2, Src, Timp3, Tlr4, Tnf, Tnfrsf1a, Tnfrsf1b, Trpv1, Tslp, Ttr
